Pathway: natriuretic peptide signaling pathway
Species: Rattus norvegicus
Database: Rat Genome Database Pathway Ontology annotations
Description: The natriuretic peptide family consists of three peptide hormones of diverse roles in cardiovascular as well as neuroendocrine and renal functions.
Identifier: PW:0000470
Parent terms: is a peptide and protein hormone signaling pathway; part of cardiovascular system homeostasis pathway
Child terms with annotated genes: atrial natriuretic peptide signaling pathway (2); brain natriuretic peptide signaling pathway (1); C-type natriuretic peptide signaling pathway (3)
Evidence codes: IMP mutant phenotype

Genes annotated directly (1):
- Npr3 (natriuretic peptide receptor 3): IMP PMID:12829435

Further genes annotated to more specific terms (5):
- Corin (corin, serine peptidase)
- Nppa (natriuretic peptide A)
- Nppb (natriuretic peptide B)
- Nppc (natriuretic peptide C)
- Npr2 (natriuretic peptide receptor 2)
